GO term: nucleoside diphosphate catabolic process
Species: Danio rerio
Database: Gene Ontology annotations
Description: The chemical reactions and pathways resulting in the breakdown of a nucleoside diphosphate, a compound consisting of a nucleobase linked to a deoxyribose or ribose sugar esterified with diphosphate on the sugar.
Identifier: GO:0009134
Synonyms: nucleoside diphosphate breakdown; nucleoside diphosphate catabolism; nucleoside diphosphate degradation
Parent terms: is a nucleoside diphosphate metabolic process; is a nucleoside phosphate catabolic process
Child terms with annotated genes: purine nucleoside diphosphate catabolic process (24); pyrimidine nucleoside diphosphate catabolic process (2); ribonucleoside diphosphate catabolic process (26)
Aspect: biological process
Evidence codes: IBA biological aspect of ancestor

Genes annotated directly (3):
- entpd2a.2 (ectonucleoside triphosphate diphosphohydrolase 2a, tandem duplicate 2): involved in, IBA
- entpd2b (ectonucleoside triphosphate diphosphohydrolase 2b): involved in, IBA
- entpd8 (ectonucleoside triphosphate diphosphohydrolase 8): involved in, IBA

Further genes annotated to more specific terms (26):
adpgk2, aldob, aldoca, aldocb, becn1, eno1a, eno4, entpd4, entpd5a, gapdh, gck, gpia, gpib, hkdc1, insra, nudt18, pfkla, pfklb, pfkmb, pfkpa, pfkpb, pgam1b, pkma, pkmb, tpi1a,
tpi1b
